Compound: PD225948
Species: Homo sapiens
Database: Probes & Drugs

Targets (5):
- ALDH1A1 (aldehyde dehydrogenase 1 family member A1): biochemical pActivity 4.55
- ALOX15 (arachidonate 15-lipoxygenase): biochemical pActivity 5.6
- CASP1 (caspase 1): biochemical pActivity 5.1
- CASP7 (caspase 7): biochemical pActivity 5.5
- KDM4E (lysine demethylase 4E): biochemical pActivity 5.45
